# Zfp319 (zinc finger protein 319)

Organism: Mus musculus
Source: DoRothEA, low-confidence levels D and E
Confidence scale: A (highest, curated) to E (lowest, predicted from motifs or co-expression)

Confidence E, positive mode of regulation (342):
Hilpda, Brd3os, Grb2, Arid1a, Ipmk, Trim8, Arnt2, Zfp362, P2ry13, Abca3, Ccnh, Amer1, Dis3l, Zfp213, Dgcr2, Rpp25l, Vangl1, Tecpr2, Zfp879, Scap, Siglece, Peg12, Eif4a1, Hps1, Ctr9,
Pygo2, Zfp174, Nmt1, Zfp768, Snapc2, Tada3, Brf2, Hcfc1, Med22, Bahd1, D17H6S53E, Mvb12b, Ankrd52, Gna11, Trim32, Ipo13, Ptpa, Irf2bpl, Zfp689, Fiz1, Unc119b, Mblac2, Tbcc, Ip6k1, Amigo1,
Dok1, Rapgef1, Chd8, Rtl6, Mtcl2, Bloc1s3, Zfp777, Zfp503, Bcdin3d, Heatr6, Fam50b, Zfp526, Rraga, Fam168a, Hspa1l, Ddx28, Nagpa, Ubqln2, Chst10, Phax, Nfam1, Phaf1, Zc3h7b, Sphk2, Tnfaip8l2,
Gcc1, Crkl, Tmem186, Zbtb45, Syde1, Zfp408, Fam32a, Ubox5, Ccdc97, Tnrc18, Asb1, Szrd1, Arhgap35, Ap3s2, Mgat4b, Vps11, Zfp691, Stoml1, Irf2bp1, Fech, Gnpda1, Ncoa5, Atp13a2, Pip4k2b, Map1s,
Lrp10, Armc7, Zswim9, Flot2, Clp1, Zc3h4, Tbc1d13, Sh3bp5l, Rpusd2, Riox1, Zfp41, Slc7a6os, Man2b1, Sall2, Kbtbd6, Slc12a9, Arhgef11, Rpp25, Ubl4a, Nrbp1, Herc2, Urgcp, Frat1, Tmem203, 5730409E04Rik,
Jmjd4, Ric8a, Alkbh4, Baz1b, Tbc1d14, Mr1, Ctdsp1, Cbx6, Zmiz1, Mtnap1, Taf1d, Ccdc87, B4gat1, Rnf26, Dnase2a, Jrk, Dpf2, Maz, Nacc2, Rprd2, Zswim3, B3gnt9, Zbtb7a, Slc61a1, Usp22,
Zfp384, Ctdsp2, Zfp746, Hirip3, Zfp740, Thap11, AI837181, Usp27x, Wiz, Cyb561a3, Gid4, Nlrx1, Zkscan2, Smcr8, Tigd5, Tex261, Dctn1, Zc3h13, Msl2, Nsd1, Rab11fip5, Naif1, Add1, Med18, Zswim1,
Zfp687, Extl3, Snx17, Btbd2, Zbtb3, Mettl13, Zcchc3, Tssk6, Rhof, Sephs2, Ercc4, Ppp1r3d, Rgp1, Fancf, Klhl22, Srcap, Zfp623, Qng1, Crebbp, Zbtb47, Cnppd1, Mob3a, Kctd21, Scamp4, Tspyl5,
Mrm1, Llgl1, Magee1, Poldip3, Mief1, Ptpru, Wdcp, Kifbp, Lrrc47, Arhgef18, Thap1, Keap1, Kctd11, Ndst1, Pofut1, Dolk, Ap5b1, Wasf2, Msantd4, Pars2, Zscan2, Kctd2, Tmem127, Tada2b, Sap30l,
Rxra, Cpt2, Rpap1, Zdhhc24, Ubtf, Zfp646, Rbm15b, Cnp, Hif1an, Cyb561d1, Pex12, Pigc, Tirap, Zfp661, Zkscan5, R3hcc1, Mlycd, Ccdc71, Zfp574, Wdr53, Adcy9, Gspt2, Zfp142, Fadd, Brd3,
Pdcd5, Ints5, Stim1, Specc1l, Prr12, Mrm2, Adprh, Ess2, Chst14, Noa1, Lsm14b, Ccdc127, Pomgnt2, Abcd1, Zbtb7b, Nscme3l, Dstyk, Zc3h10, Tmem129, Vps33a, Tmem109, Hps6, Usb1, Kbtbd7, Zfp64,
Scamp2, Leng1, Zfyve9, Jade2, Patz1, Ephb4, 2510039O18Rik, Ptafr, 1700088E04Rik, Ctnnbl1, Znhit2, Tmem250, Megf8, Six5, Rnf216, Sufu, Ado, Mocs3, Zfp553, Nup62, Zfp764, Trim65, Pigbos1, Map3k3, Rnpepl1,
Bola1, Homez, Kbtbd4, Lrp5, Abhd15, Lcmt2, Rptor, Pskh1, Adck2, Vps18, Ccdc51, Elp3, Nhsl3, Zfp786, Rnf20, Prdm11, Prmt6, Ncdn, Atxn7l3, Wdtc1, Bcl9, Spata2, Tmem41b, Nhlrc1, Champ1,
Mul1, Chtf8, Natd1, Apc2, BC004004, Ptprj, Mad2l1bp, Aar2, Retreg2, Ranbp3, Rnf220, Zfp764l1, Ube2i, Lrrc14, St3gal2, Zfp469, Usp19
